Set: NCI-H510A
Species: Homo sapiens
Database: Harmonizome dataset Klijn et al., Nat. Biotechnol., 2015 Cell Line Gene CNV Profiles
Description: disease: carcinoma; small cell lung cancer (unknown primary) (Cell Line Ontology, CLO_0008092)
Set type: cell line
Association: gene-cell line associations by copy number variation of gene across cell lines
Measurement: copy number variation by microarray

High copy number (1643):
ARTN, NBL1, CCP110, TMC5, MIR933, PLA2G2E, AIRIM, CFAP418, HMGB4, DPH2, NDE1, PPIE, H3P6, PLEKHF2, EPHA10, CHRNA1, CDCA8, SSB, LINC02906, MICOS10-NBL1, C1orf94, CCDC24, LOC100128905, MIR552, SCRN3,
LOC100130171, MPV17L, FHL3, LOC399491, PKD1P1, CHN1, MIR3179-2, B4GALT2, DCSTAMP, XYLT1, ATP6V0B, MIR484, SZT2, UBR3, GRIK3, INPP5B, CDC20, MIR3180-4, MIR3180-2, BMERB1, MED8, CIRSR, KDM4A-AS1, ABCC1, TIE1,
ITPRIPL2, CFAP57, ATP5MC3, SP9, SP3, TMC7, MPL, LINC01298, COQ7, GDE1, NPIPA5, TMEM125, OXCT2, ATF2, EBNA1BP2, RSPO1, DNALI1, CSMD2, BMP8B, MICOS10, GJB3, GJB5, GJB4, CLEC19A, CSMD2-AS1,
DMAP1, GPR155, GNL2, HPCAL4, SLC6A9, HTR6, ABCC6, IPO13, GJA4, C1orf210, KLF17, HYI, PTPRF, ERI3, OLA1, TMCO4, SNIP1, MYH11, SF3A3, KDM4A, ST3GAL3, WIPF1, SLC2A1-DT, METTL5, RNF186,
SYT17, LINC01305, NOMO3, SLC2A1, ELOVL1, MTF1, OTUD3, MARF1, ZMYM1, ZMYM6, PSMB2, TFAP2E, C1orf216, NCDN, CLSPN, MIR3167, KIRREL3-AS3, DISP3, FBXO2, FBXO44, CASZ1, LOC727721, GPR157, MIR34A, SPSB1,
H6PD, SLC2A5, LOC100506022, CA6, SLC2A7, SLC45A1, RERE, ERRFI1, DLGAP3, DNAAF11, PDE1A, FBXO6, PARK7, VPS35L, SFPQ, CAPZB, LOC729305, CNDP2, CNDP1, ZNF706, NACA4P, ZNF407, ZNF407-AS1, CEP20, CIBAR1-DT,
MIR1203, MIR3150B, LOC286149, MIR3150A, ZMYM4, TMEM240, DVL1, LOC148413, MRPL20, AURKAIP1, CCNL2, NCALD, SSU72, MMP23A, CDK11A, FNDC10, SLC35E2A, MIB2, HPYR1, CDK11B, MMP23B, MXRA8, VWA1, ANKRD65, ATAD3C,
ATAD3B, ATAD3A, TMEM278, SLC35E2B, PEX14, NADK, ENO1, ENO1-AS1, MTOR, TARDBP, ANGPTL7, MTOR-AS1, SRM, MASP2, PIK3CD-AS1, PIK3CD, EXOSC10, UBIAD1, CLSTN1, CIROZ, DPYS, INTS11, TAS1R3, LINC00534, CPTP,
RNU105B, ACAP3, PUSL1, MATN2, MYCL, TRIT1, MIR4255, LOC100506351, TMEM64, MEAF6, ZC3H12A, LITATS1, MIR5581, C8orf88, RPL30, SNORA72, GRHL2, PPP1R1C, ITPRID2, CERKL, NEUROD1, RIPK2, CTNNBIP1, DFFA, LOC645010,
CORT, CENPS-CORT, CENPS, PGD, KIF1B, MIR1273D, LZIC, RBP7, NMNAT1, MIR5697, UBE4B, SCNN1D, KIAA0319L, ERICH5, MIR548A3, LRP12, CIBAR1, FP6628, PDP1, YRDC, TMEM67, C1orf122, RBM12B-AS1, RBM12B, MANEAL,
MIR378D2, CFAP144, SMIM12, UTP11, POU3F1, LINC01343, MIR3659, MYO3B, LOC653160, TMEM35B, AGO4, AGO1, MIR5680, KCNQ3, SLC25A33, TMEM201, AGO3, MACF1, TG, SLA, NECAB1, PHF20L1, TMEM71, SNX11, DNAJC10,
OSGIN2, PIP4P2, GNB1, NCKAP1, FRZB, OTUD6B-AS1, OTUD6B, SLC26A7, NBN, RIDA, NUDCD1, CDC7, HSP90B3P, SKAP1, LINC01141, VWA5B1, KLF10, ODF1, TSPYL5, LOC100506558, DECR1, CALB1, POP1, GJA9, MYCBP,
RHBDL2, GJA9-MYCBP, RRAGC, CABS1, HTN3, STATH, CSN2, CSN1S1, HTN1, CSN3, CSN1S2AP, FDCSP, CSN1S2BP, PRR27, ODAM, SMR3A, PPIEL, BMP8A, PABPC4, SNORA55, AKIRIN1, NDUFS5, OXR1, MMP16, NUP35,
DUSP19, EDN2, LRRC69, MIR4661, MUC7, RIMS2, OPRPN, ENY2, CPLANE2, SMR3B, KIF17, SMPDL3B, XKR8, BCL10, TRHR, LOC646626, DDAH1, MCOLN3, C1orf52, MCOLN2, DNAI3, LPAR3, DGKD, USP40, DNER,
SP140, LAPTM4B, SP110, SLC16A14, FBXO36, TRIP12, SP140L, SP100, SAG, PTAFR, ATP5IF1, DNAJC8, TEX44, NMUR1, ARMC9, NGEF, MIR1471, EFHD1, COPS7B, MIR562, NPPC, PDE6D, DIS3L2, PTMA, MIR1244-1,
B3GNT7, SCARNA5, INPP5D, ATG16L1, SCARNA6, NEU2, ALPP, ALPG, ECEL1P2, PLA2G2C, UBXN10, MIR4777, KCNJ13, SNORC, GIGYF2, SYDE2, PID1, LINC00471, ITGA4, SNORD82, SNORA75, SNORD20, NUCLEOLIN, HEYL, FOXO6,
MIR4423, PKHD1L1, LOC644083, AMTN, EYA3, RNU1-1, PINK1, DDOST, NECAP2, CROCCP3, CDA, CDKL2, G3BP2, ARHGEF19, MST1P2, RNU1-3, FAM231A, CROCCP2, LOC440570, NBPF1, FAM231B, ECEL1, ALPI, CHRND, PRSS56,
TIGD1, CHRNG, MIR5001, EIF4E2, PLA2G2F, CPQ, RRM2B, CAB39, FBXO42, DCK, ITM2C, LOC151484, GPR55, PLA2G2D, SCMH1, TP53INP1, SPCS2P4, PLA2G5, SDC2, ESPNP, MST1L, FAM231C, RNU1-4, MTDH, SLC4A4,
CDIPTOSP, MIR30C1, SLFNL1-AS1, CITED4, NFYC, SLFNL1, MIR30E, NFYC-AS1, RIMS3, CTPS1, KCNQ4, NT5C1A, NDUFAF6, EPHA2, CAMK2N1, MUL1, LOC100506538, MIR3675, UGT2B7, PSMD1, FHAD1, FAM43B, KATNIP, RNF207, RPL22,
ICMT, CDIPT, SH2D5, ODAPH, C2orf72, ICMT-DT, MVP, HES3, GPR153, SPATA21, UBA6, TMPRSS11A, GNRHR, UBA6-DT, SZRD1, SPATA3, TMPRSS11D, RIMBP2, GRSF1, MOB1B, HP1BP3, AZIN2, AK2, THAP6, RCHY1,
UTP3, RUFY3, JCHAIN, ENAM, UGT2B28, TRIM62, UGT2B4, HPSE2, LOC151475, HPCA, TMEM54, SESN2, CNNM1, GOT1, SLC25A28, HTR2B, SPATA3-AS1, PLA2G2A, ACOT7, LOC441025, UGT2B11, AGFG1, MIR5703, SLC19A4P, GTF3C1,
PTPRS, MLEC, TMEM132D, SEZ6L2, UNC119B, LOC606724, SMG1P2, SLX1B, LOC388242, BOLA2, SULT1A4, SLX1B-SULT1A4, EFHD2, MIR4700, CCDC92, NPIPB11, TMEM51, MORN3, ORAI1, SNX29P2, DDI2, PLEKHM2, ACADS, SLC25A34, TMEM82,
GC, PAGR1, KIF22, MAZ, PRRT2, ZG16, C16orf54, SETD1B, RAN, QPRT, NIPAL2, CD19, ZFPM2, ATP2A1, RABEP2, NFATC2IP, MIR4517, NKX2-3, SPNS1, LINC01089, RHOF, IQCK, DNAH10, CCNE2, LOC100130071,
TMIGD2, FSD1, STAP2, KDM4B, KNOP1, GPRC5B, LAT, KIAA2013, MPND, SHD, PIWIL1, GLT1D1, PLOD1, RNF19B, CHD5, RNU5E-1, TMEM120B, AMBN, PRDM2, MIR1256, CAMTA1, RRN3P2, ZNF664, ZNF664-FAM101A, HPD, CCL20,
LOC100129476, DAXX, ZBTB22, KDM2B, PDPN, LOC100506253, HPS1, MIR4685, PTPN11, PARM1, LOC100507388, BTC, FZD10-AS1, FZD10, ZNF236, DPY19L4, TMEM51-AS1, EIF3CL, NPIPB6, TMPRSS11GP, TMPRSS11F, LOC550113, SYT14P1, FTLP10, RFLNA,
TMPRSS11BNL, POMT1, IL21R-AS1, PSMD9, LINC01124, GSG1L, LINC02393, PYROXD2, SP5, IL21R, CTRC, ARL9, SNORD62A, SNORD62B, SRP72, PPAT, AASDH, PAICS, TAPBP, SH2B1, SPN, SLC7A5P1, KCTD13, ATXN2L, TUFM,
MIR4721, IL27, APOBR, TMEM132C, ASPHD1, SGF29, HS3ST4, SULT1A2, NUPR1, PRRC2B, STX2, MTHFR, CLN3, LOC100289092, LRRC43, B3GNT4, SH3GL1, XPO6, CLCN6, MIR4746, CHAF1A, UBXN6, NPPA, NPPA-AS1, NPPB,
IL31, SULT1A1, FBLIM1, DIABLO, CELA2B, CASP9, CELA2A, DNAJC16, AGMAT, DRAXIN, MAD2L2, KCNAB2, LINC00507, DAW1, C1orf167, SLC19A3, LOC100128276, MIR1287, CAMKK2, AGTRAP, HDGFL2, RPL6, KAZN, PLIN4, SDS,
TPCN1, PLBD2, RITA1, DRC10, SLC8B1, DDX54, SDSL, RNFT2, STN1, SLK, FBXW8, LOC100506551, HRK, BCL7A, TESC, PDCD4-AS1, DUSP5, SMC3, PDCD4, ANKRD17, BBIP1, RPL13AP6, SHOC2, MIR548E, RBM20,
MIR4680, INTS8, TM4SF20, SH3PXD2A, MFN2, SLC15A4, SNORA59A, LOC100190940, HES2, TNFRSF8, NCOR2, CFAP73, CALHM3, CALHM1, CALHM2, MIIP, VPS13D, TRIQK, SPHKAP, WDR46, PFDN6, B3GALT4, RGL2, RPS18, MIR4252,
LOC100131655, LOC730183, FBRS, ESPN, PRR14, MLXIP, LOC100506691, SPEN-AS1, SPEN, SPMAP2L, NPIPB8, NPIPB9, RASAL1, MIR3934, UQCC2, EIF3C, PRKAB1, MIR936, UQCRHL, UHRF1, SETD1A, HSD3B7, ZNF362, COX18, UQCRC2,
PTDSS1, USP31, CDR2, POLR3E, ALDH18A1, ZKSCAN2, AQP8, MIR4419B, LOC728040, AFM, NEURL1, NOS1, COL17A1, AFP, SPRING1, SCNN1B, ZBTB17, GAD1, ALB, ANAPC5, YJU2, HSPB7, SRARP, ERICH2, SRCAP,
MIR3612, LHX5, DHRS3, AADACL4, TLK1, CLCNKA, VPS52, RNF34, DNAH3, EEF2K, PRKCB, MIR151A, UCK1, TEKT2, ADPRS, SBK1, CXCL2, TBX5-AS1, ADRA2A, PLPP7, METTL8, OAS2, HOPX, ZFP69B, SMAP2,
TBX5, PHC2, MIR3605, ZNF684, OAS3, PER3, VAMP3, OAS1, ATP6V0A2, KIFC1, DCAF17, TCTN2, DCUN1D3, RBM19, LOC338797, LYRM1, SFSWAP, MTHFD2L, COG7, GGA2, DCTN5, UBFD1, PLK1, PALB2, EARS2,
NDUFAB1, ERN2, HS3ST2, CTF1, FBXL19-AS1, MIR762, FBXL19, BCL7C, UTS2, LSM10, LRRC38, CNGB3, PHKG2, CFAP119, PDCD11, EIF4G3, VWA3A, NPIPB4, LOC100862671, SNORA30, RNF40, ZNF629, DPP9, DPP9-AS1, PLEKHG5,
RPH3A, TAS1R1, ZBTB48, DOC2A, HIRIP3, SH3PXD2A-AS1, NOL9, TMEM219, TAOK2, INO80E, KLHL21, PHF13, TLCD3B, FIMP1, ALDOA, PPP4C, TBX6, YPEL3, CFAP251, LOC647086, MOSMO, MIR3179-3, MIR3180-3, NOMO2, ABCC6P1,
ACSM3, CLIP1, VPS33A, MYDGF, SCNN1G, ITPR3, TMEM233, TIPE1, PDZD9, FLJ46284, THAP3, SMG1P1, NPIPB5, TTN-AS1, LOC339298, OTOAP1, SNX16, PRAMEF11, PRAMEF1, ZNF516, RRN3P3, AADACL3, ORAI3, RASSF6, LOC400661,
STX4, CNBD1, CFAP107, ZNRF4, RUNX1T1, TTN, CABP1, CEP135, COL8A2, LOC81691, ERI2, MIR4519, LOC100505853, PDILT, IP6K3, CORO1A, PLIN5, PRAMEF12, LRG1, UMOD, DNAJC11, TNFRSF25, GP2, MIR4632, SEMA6B,
CPNE3, OSBPL8, PAWR, TNFRSF1B, ZFP69, EXO5, ZNF785, ZNF689, ZNF764, GORASP2, ZNF747, LOC100128002, P2RX7, RMDN1, SCARB1, FBXO15, PRSS53, P2RX4, ZNF646, IL4R, ZNF768, BBS10, CDK2AP1, MTRFR, SRRM4,
TSHZ1, CRACD, FLJ44313, VKORC1, STX1B, SLX1A-SULT1A3, SLX1A, LOC613037, LOC613038, SULT1A3, BOLA2B, TIMM21, ITGAL, DDX55, DCAF4L2, SMG1P5, COX6A1, KLHL23, EIF2B1, GDPD3, HNF1A-AS1, HNF1A, C12orf43, HSPB8, UBE2J2,
PTGR3, TAOK3, MED13L, SMNDC1, CHP2, DYNLL1, NRAV, SRSF9, FPGT-TNNI3K, RRN3P1, GATC, TRIAP1, PHF1, CUTA, UBR5, MAP7D1, TRAPPC3, LOC649330, HNRNPCL1, DTX1, POP5, TGFBR3, MIR5004, COQ5, SPPL3,
RNF10, HABP2, CXCL5, SYNGAP1, MBP, CSRP2, PPBPP2, CXCL3, ACSM5, TNNI3K, OSCP1, LOC440117, FLJ21408, NSMCE1, FBXO21, MIR7-3, MIR7-3HG, GTF2H3, COL9A2, LINC00943, LINC00944, FEM1A, STK40, MFSD2A, UBC,
ZDHHC17, ZCCHC8, RSRC2, EPGN, CNKSR3, SUDS3, FAM131C, TMED2, DAB1, LINC01234, PEBP1, MIR1302-1, OASL, ZNF688, SMIM21, TICAM1, TNFRSF9, ZNF668, SNX29P1, LOC100190986, NPIPB3, MIR3680-1, SMG1P3, MIR3680-2, SLC7A5P2,
IGSF6, WWP1, METTL9, ACSM2A, LOC100505887, PRAMEF7, PRAMEF10, PRAMEF22, PRAMEF6, PRAMEF4, TMEM132B, PRAMEF2, PF4V1, CXCL1, RILPL1, DYNC1I2, MIR620, MIR3908, MAPK3, SLC25A12, MIR548W, CAP1, N4BP1, EXOC1, SMG1,
ARL6IP1, RPS15A, METTL25, KSR2, PRAMEF26, CLIP1-AS1, CCDC59, CIT, TMCO2, ZMPSTE24, ANKS4B, GRM4, SYT1, LOC400736, PRAMEF19, PRAMEF16, PRAMEF17, PRAMEF14, PRAMEF15, LOC391003, PRAMEF5, PRAMEF8, PRAMEF9, PRAMEF20, DHX37,
MIR4747, LINC00939, THUMPD1, ARRDC5, LDAF1, SPINK2, FAM78A, THRAP3, TRIM72, PYDC1, FUS, PYCARD, LCMT1, LCMT1-AS2, OTOA, HCG25, NRAP, ZP2, CCDC60, MIR5188, CACNG3, VSIG10, CASP7, RAB35, MIR4483,
PLEKHS1, LOC100506928, MIR4518, SEPHS2, PYCARD-AS1, DCTPP1, ZNF771, ZNF48, ZSCAN20, MIR4304, ZBTB9, MIR1178, CBLN2, TRAPPC12, LOC100507091, NEGR1, MRPS15, CSF3R, EVA1B, MNMIP1, ARL6IP4, OGFOD2, ABCB9, SNRNP35, ERICH3,
PITPNM2, METAP1D, CD2BP2, HAT1, CXCL8, LINC00173, PPT1, SBNO1, RLF, VPS37B, HIP1R, MIR1252, BRD7, TBX3, NAP1L1, MIR1275, MAP1LC3B2, ADCY7, TBC1D10B, LINC00908, WSB2, BICDL1, RPS10, PLIN3, CXCL6,
LOC644145, PF4, PPBP, CCDC62, ABCA15P, IGFBP7-AS1, RXYLT1, PRSS36, MLN, LEMD2, SEPTIN1, MYL11, KNTC1, RILPL2, RFC5, CRYZ, CRYM, BCKDK, ST6GALNAC3, TYW3, CYBRD1, PRSS8, KAT8, LHX8, KDM8,
MPHOSPH9, DIPK1C, LOC727803, C16orf82, NAV3, AVPR1A, REST, ADI1, SLC5A11, PPP1R12A, LOC283887, SLC44A5, COLEC11, KIT, E2F7, LOC100652897, PNPLA1, GCN1, PDK1, MIR4498, CACHD1, BRI3BP, LOC100293704, KMT5A, LOC400655,
LOC100506014, DLX1, DLX2, GPR139, SPDEF, PACSIN1, RAVER2, AACS, CYB5A, TNRC6A, PRAMEF25, ARHGAP17, LINC00926, SMIM29, HMGA1, MIR4472-2, RPS10-NUDT3, ACSM1, C18orf63, NEGR1-IT1, MIR548AE1, MYF6, MYF5, ACSM2B, ITGA6,
C8B, LRRIQ3, MSI1, IGFBP7, PPARD, FPGT, SRSF11, LRRC40, BRD2, FANCE, RPL10A, BAK1, PJVK, PLEKHA3, FKBP7, LINC00336, GGNBP1, HNRNPCL2, C8A, LINC01016, PDCL2, TEAD3, PHLDA1, USP15, NMU,
LOC554206, ILRUN, NOA1, POLR2B, PPM1H, BNIP5, HLA-DMA, CCDC141, PXN, DENR, LOC100653005, PXN-AS1, RPLP0, PLA2G1B, SIRT4, RNU4-2, RNU4-1, LINC00934, GALR1, NETO1, NUDT3, RPS7, RNASEH1-DT, RNASEH1, MON2,
KDR, MIR548AV, ZRANB2-DT, LOC100505797, RING1, KICS2, DNAJC6, ADAP2, SLC39A7, MIR219A1, RXRB, HSD17B8, COL11A2, MIR617, ITGAM, NT5C1B, B3GALT6, CLCNKB, ROR1, JAK1, SDF4, RPL21P44, C1QTNF12, NT5C1B-RDH14, LOC400654,
LOC284294, AK4, TMTC2, CCDC102B, OTOGL, KCNC2, ZNF76, PRKRA, LINC00305, DEF6, LINC01465, UGT1A8, SRGAP1, SERPINB10, RDH14, MIRLET7I, MIR4437, TMEM165, CLOCK, RNF223, PDGFRA, ABRA, HCAR3, HCAR1, HCAR2,
SERPINB2, PSMB9, PSMB8, PSMB8-AS1, TAP1, GRAP, UBE2E3, ZNF385B, C12orf56, SESTD1, SRD5A3-AS1, LOC100506486, CDH19, RIT2, SERPINB8, MIR4733, LOC400590, ANKRD13C, NBR1, PLCB1, TEFM, TAF11, TNFRSF4, PDPR, MIR4794,
MIR186, ZRANB2, TNFRSF18, TTLL10, ZRANB2-AS1, LEPROT, CWC22, LINC00907, PGM1, OR51E1, CUL7, KLHDC3, MEA1, RRP36, MRPL2, KLC4, GSX2, BRPF3, LOC643542, LOC100505776, XPOT, HMSD, OR51D1, PDE11A, RAPGEF4-AS1,
NFIA, SCUBE3, GNG12-AS1, RAPGEF4, LOC100505817, JUN-DT, MIR1258, LOC100507377, LOC400511, HS2ST1, RBBP6, SELENOF, DIRAS3, HLA-DPB1, OSBPL6, CELF4, PTGER3, VPS13B, RNU6-39P, LINC01140, RTTN, ARMC12, TMEM11, LOC285847, RNF135,
HLA-DOA, CD226, CDH7, DPRXP4, LOC646021, SRD5A3, SNRPC, DHRS7B, BLTP3A, HLA-DMB, ATG4C, TULP1, HLA-DPB2, ATXN7L3B, PPP2R5D, GLIPR1L2, PIN1P1, FHOD3, DNPH1, TTBK1, SRF, CUL9, CAPS2, TMX3, UGT1A10,
SNORD3B-1, SNORD3B-2, LOC79999, GRAPL, SNORD3D, SNORD3A, SNORD3C, LOC388436, OR51E2, ANKS1A, TTLL10-AS1, KLHL11, MEP1B, CDH2, ANKRD13C-DT, TMEM106A, SNORD45A, RABGGTB, SNORD45C, SNORD45B, LHFPL5, CHIC2, SRPK1, CCDC200, ACADM,
C1orf87, LRRC7, DOK6, CLPS, NATD1, USP22, C1orf159, FGGY, LINC01342, TBK1, EFCAB7, SLC26A8, DLEU2L, ITGB3BP, HSD52, MIR3671, MIR101-1, RBM45, CLPSL1, CLPSL2, MIR4318, TCP11, GLIPR1L1, FKBP5, CCDC178,
SLC35D1, MIR5690, CMTR1, HLA-DPA1, CYP39A1, LOC100505985, DEFB112, DEFB110, LGALS9B, CDRT15L2, KRT16P3, RCAN2, MIR429, MIR200A, MIR200B, MAD2L1BP, RSPH9, GTPBP2, RPE65, JUN, EPN2, CYP2J2, MRPS18A, TJAP1, DLK2,
LRRC73, YIPF3, POLR1C, PTK7, POLH, HOOK1, NEDD4L, TRAPPC8, RUNX2, EPN2-IT1, KLHL10, ABCA4, EPN2-AS1, SH3GLB1, LIN7A, NT5C3B, MFF, KIAA1328, B9D1, MAPK14, MFAP4, MAPK7, PGK2, CRISP2, ALPK2,
CRISP3, MOCOS, WLS, MAP3K20, MAP3K20-AS1, NTM, DSEL, HNRNPA3, MIR4444-1, GADD45A, NFE2L2, C1orf141, MIR1180, ALG6, GAREM1, PEX6, OMA1, MAPK13, GNMT, ENPP5, HLA-B, PRIM2, LINC00466, ABCC10, SYT4,
CCBE1, CTH, DNAJB4, SPATA19, MIR3591, MSH4, MIR122, XPO5, ETV7, FKBP10, GNG12, MIR3128, SOCS6, TTR, LEPR, LOC100294145, CRISP1, ASB17, CDKN1A, CDH20, ZNF318, ODF2L, SERPINB7, SRSF3, CCDC144CP,
LOC100130691, SERBP1, BEND6, ASXL3, KRT42P, TRHDE, KRT17, ADGRF1, MIER1, RNF8, CCN1, ENPP4, FUBP1, MIR1262, KRT14, CLCA3P, KRT16
